hsa-miR-31-5p (part 1 of 2)
Homo sapiens, DIANA-TarBase v9

Targets supported by CLASH (4):
- ATP6AP2 (ATPase H+ transporting accessory protein 2)
- SERINC2 (serine incorporator 2)
- SMPD4 (sphingomyelin phosphodiesterase 4)
- UBA6 (ubiquitin like modifier activating enzyme 6)

Targets supported by CLASH, HITS-CLIP (4):
COBL, HOOK1, TANGO6, TRAM2

Targets supported by CLASH, HITS-CLIP, PAR-CLIP (1):
KPNB1

Targets supported by CLASH, HITS-CLIP, PAR-CLIP, RNA-Seq, qCLASH (3):
- DCBLD2 (discoidin, CUB and LCCL domain containing 2)
- KDELR1 (KDEL endoplasmic reticulum protein retention receptor 1)
- ZFP36L1 (ZFP36 like 1 zinc finger CCCH-type)

Targets supported by CLASH, HITS-CLIP, PAR-CLIP, qCLASH (5):
YWHAE PTPRG GCN1 PABPC1 SCD

Targets supported by CLASH, HITS-CLIP, RNA-Seq (1):
STK40

Targets supported by CLASH, HITS-CLIP, qCLASH (1):
- B4GALT5 (beta-1,4-galactosyltransferase 5)

Targets supported by CLASH, PAR-CLIP (1):
RETREG3

Targets supported by CLASH, PAR-CLIP, RNA-Seq, qCLASH (1):
SESN2

Targets supported by CLASH, PAR-CLIP, qCLASH (3):
- SSH1 (slingshot protein phosphatase 1)
- ZFP36 (ZFP36 zinc finger CCCH-type)
- SRRM2 (serine/arginine repetitive matrix 2)

Targets supported by CLASH, qCLASH (3):
- SEMA4C (semaphorin 4C)
- HELZ2 (helicase with zinc finger 2)
- C2CD2 (C2 calcium dependent domain containing 2)

Targets supported by Chimeric fragments (8):
BBX, FOXP1, MUS81, PHAX, POLR2D, RPS14, TOGARAM1, UTP6

Targets supported by Chimeric fragments, HITS-CLIP (6):
RAB21, PPP4R2, ZYG11B, LRRC8D, RNF220, ARL5B

Targets supported by Chimeric fragments, HITS-CLIP, Microarrays, RNA-Seq (1):
- EFNA5 (ephrin A5)

Targets supported by Chimeric fragments, HITS-CLIP, PAR-CLIP (5):
- KLF9 (KLF transcription factor 9)
- PRMT2IP (PRMT2 interacting protein)
- SEC23B (SEC23 homolog B, COPII component)
- SESN1 (sestrin 1)
- STARD7 (StAR related lipid transfer domain containing 7)

Targets supported by Chimeric fragments, HITS-CLIP, PAR-CLIP, RNA-Seq (1):
- FOXC1 (forkhead box C1)

Targets supported by Chimeric fragments, HITS-CLIP, PAR-CLIP, RNA-Seq, qCLASH (1):
SLC71A1

Targets supported by Chimeric fragments, HITS-CLIP, RNA-Seq (2):
CNBP ANLN

Targets supported by Chimeric fragments, HITS-CLIP, RNA-Seq, qCLASH (1):
VMA21

Targets supported by Chimeric fragments, HITS-CLIP, qCLASH (3):
ABI2 PTGFRN CHIC1

Targets supported by Chimeric fragments, PAR-CLIP (2):
RAN RBSN

Targets supported by Chimeric fragments, PAR-CLIP, qCLASH (2):
- CALR (calreticulin)
- ZNF641 (zinc finger protein 641)

Targets supported by Chimeric fragments, RNA-Seq (3):
- BFAR (bifunctional apoptosis regulator)
- SPSB1 (splA/ryanodine receptor domain and SOCS box containing 1)
- TMEM43 (transmembrane protein 43)

Targets supported by Chimeric fragments, qCLASH (3):
ZFYVE21, H2BC12, MT-ND2

Targets supported by HITS-CLIP (1499):
SLC24A2, HCN1, OLFM3, SPTLC2, DPP8, CDK1, GOLPH3, SCN1A, PTK2B, SLC25A13, DMXL2, PIGM, KCNS2, ENO1, EPS8, MYO1F, ARPC2, MTARC2, STARD13, TMEM59, PAPPA, ENSG00000282034, NT5C2, MSL2, CBY1,
FKBPL, ARK2C, ENSG00000281593, INTS6, DGCR6, TLK2, USP33, TBC1D22A, DCTN5, GALNT1, SNX19, PTPRE, MINAR1, NKAPD1, MBD2, RASD1, ZC3H7A, CHUK, GZF1, PPP3CC, ARFGEF1, NR4A3, PSMD5, ETFDH, MTX3,
ANK2, PPP1R9A, SRSF10, ADGRB3, PALM2AKAP2, HPCAL4, MMP16, C5orf15, DDX42, LARP1B, ICA1, FBXO11, MED31, ENSG00000290180, TMX2-CTNND1, MACIR, HHIP, STX12, KLHDC2, CENPC, DELE1, PCDHA5, F13A1, SPOPL, RLIM,
RELN, STK33, TBC1D7, MYO1B, SPRY4, AP1S2, NAPEPLD, JAK2, VAV2, TRIM38, ARL8B, MPC1, ZIC5, CTXN1, AMOT, ZXDC, PDIK1L, ZDBF2, CNTNAP5, NRXN3, FGD4, HOXB6, USO1, ANXA1, DNAJC10,
CDH7, CRTAC1, DUSP8, ARHGAP18, TNS1, RBM41, STXBP5L, MAMLD1, CNOT1, BMPR2, ZBTB43, KIF23, ASPM, TRAPPC8, TRANK1, UNC79, MAP3K7, EHF, TUG1, TAF11, KRABD3, HIGD1A, RBM23, MEF2A, FDPS,
ANKRD1, RNF144B, ZNF639, CPT2, SOS2, KLHL20, LPIN1, IGSF11, BICRAL, MRPS10, ATF7IP, MEGF11, USP48, CRYBG3, SLIT2, ACTR10, FGF1, HSPA12A, ENSG00000288674, CNST, RADX, LAMP5, PGP, ERI3, PRRC2B,
PRKACB, ZNF121, TAX1BP1, CCP110, ETNK1, CHAF1A, ARGLU1, ADI1, EPS15, AMPH, DCTN6, DIP2C, WDR7, COQ8A, ALK, IQGAP1, WWOX, PTEN, EIF2S3B, DOT1L, RASAL2, UPF3A, SPG11, RAPGEF4, CKAP2L,
SPRY2, CNTN5, ANPEP, CACNA1A, GABPB1, VANGL2, DLG2, PDE1C, PCDHA12, NOL9, ANGPT2, FNBP4, BDP1, ALMS1, PRR14L, S100PBP, KCNC2, PARP8, RCBTB2, SGO1, GABRA1, STIP1, PAQR3, PHC3, PEX11B,
ZNF652, CDON, ZNRF2, CAMTA1, PCLO, ZNF821, SLC6A12, DENND4A, FCF1, PRKAB1, MAML2, CACNA1D, UBE2W, CAPRIN2, ARL6, HIGD2A, FLRT2, DDX20, SNX14, FAM162A, ZBED8, DSTN, WSB1, PKHD1, USP44,
FBXO38, PEDS1-UBE2V1, KLHL11, PCDHA1, BORCS7, PEA15, NFE2L3, NPHP4, SYP, CEP192, CARD10, DLK2, OR2L13, YIPF5, DNAJC7, SEPT5-GP1BB, CADPS, LRP12, PLCB1, DNM1, DEPDC1B, LTA4H, ADIPOR1, CSNK1A1, ANKIB1,
PCDH8, NDFIP1, KCNN3, MYL12B, DEPTOR, ACTL6A, DOP1A, BOD1L1, ODR4, SFT2D1, COL27A1, SNX24, PITRM1, IGBP1, PRICKLE1, GREB1, TFDP1, DESI1, ALDH2, EFCAB6, MYO5C, SCAF4, PRKAR1B, JMJD7, STXBP3,
NCOA5, LEMD2, BRINP3, RRAGB, KCNJ8, SRGAP3, ABCG2, LONRF2, CAPN7, CEP350, GTF2A1, DPY19L1, CNTNAP2, GOLGA6L4, PIP4P2, CD99L2, GPR12, FAHD1, CNTFR, YME1L1, UBQLN1, XKR6, CCND2, CNKSR2, CAMKV,
FSTL4, ARHGAP32, PLXNA4, GUCY1B1, RNF152, ATP8A1, KCNQ5, PSMA5, NPAT, RAB3C, PLEKHH1, USPL1, ENSG00000144785, CORO2B, FAM91A1, ZRANB2, HS3ST2, RAB11FIP4, PCGF3, NUP214, KIDINS220, EED, DHRS7B, ELMO1, MYBBP1A,
GPN3, RAB22A, SLC1A2, PIAS2, SEMA6D, SH3D19, CHSY1, ITGB5, MYCBP, KCTD3, USP24, ZDHHC15, PRELP, HERPUD2, SPATA13, RAP2A, CRYL1, GABRG1, BEX1, CMTM5, MECOM, HS3ST3B1, CUL2, AGK, GATC,
SPECC1L-ADORA2A, PGM2L1, HIPK3, ARF4, RIMS3, LEMD3, TMPPE, MSANTD4, NOAZFP, ATP5MC1, RNF24, TAOK3, NRXN1, RNF144A, RRP12, PCDHAC2, GPX8, CASD1, RIC8B, IPO11, DISP2, UBQLN2, OBI1, GPR85, NTRK3,
FAF1, ECT2, POM121C, DYNC1LI2, PDCD4, KCNIP4, LDB2, RAD9B, CTXN3, GRIA2, ZNF483, HNRNPDL, STXBP2, HLF, IPPK, ULK2, CCNL2, ACAT1, MYT1L, ZMYM4, ENSG00000289690, EPM2AIP1, NOSTRIN, CUL3, CSTF2,
N4BP2, ZMYM2, SGSM2, ZNF106, ENSG00000273217, DGKA, PKN2, SUCLG1, PBK, CYTH1, MLH1, NDUFS1, TTC17, KCNIP1, NKRF, NLGN4X, KIF1A, PAICS, KLHL13, PHYHIPL, PSMD1, ZHX1, GTF3C5, YY1, PTCD2,
CNTN1, ZNF225, TSC22D3, RASA2, TRIM59-IFT80, SLC40A1, MKRN1, ENSG00000255639, AKAP9, ESR1, BRSK1, RNF4, L1CAM, ZNF280B, MCU, PRDM8, HMGXB3, ATR, INTS3, SLC4A8, MTHFD1, GOLM2, PDE10A, EXOC5, ZFAND5,
TARBP1, ANO10, COX6C, VIRMA, DNMT3A, UTP15, UNC5C, CCDC88A, TIA1, ZDHHC16, ADGRL3, DAAM1, ZC3H8, ZNF532, JAGN1, DHRSX, NETO2, WIPF1, UACA, NAA15, RBM15, LACTB, RPS10, ACVR1B, COPG2,
SOBP, MRPS22, CDYL2, PARK7, ADGRG1, CREG2, CYYR1, LRP1, STAMBPL1, ZNRF1, DCLK1, ENSG00000256861, MAN2A1, TMX3, CACNA2D1, KIF21A, CLCN3, DIAPH2, SLF1, OAZ2, FBXW4, RBM8A, SNRPB2, EPHA7, ZNF573,
TRIM44, EPG5, LPCAT2, TIMCC, CNDP2, SLC22A17, MID1, FOCAD, SPTAN1, SCRN1, ABHD13, DNAAF9, ETS1, KDM5A, ITPKB, CYFIP2, MBTD1, ATP10D, SOX7, CDH11, DKK1, MAN1C1, HPD, LTN1, SIRT1,
PABPC3, IQSEC1, SOHLH2, RYR2, ENTPD3, BCOR, GOT1, NIPAL2, TACC2, PDZD2, HNRNPH1, CAMK2A, ANAPC7, POLR1E, TMEM33, ENSG00000289027, HSPA4, CAPS2, KLHL26, SH3TC2, RBM4B, CAMSAP2, CTIF, CMTR2, SLIT1,
TRIM41, NEK9, ASPH, MRPS27, TMEM267, DCUN1D5, RBBP9, USP32, ANTXR2, MSI2, NUP155, CSMD3, NFX1, ALG12, RABGGTA, SLC41A2, TRAPPC13, KNTC1, EIF2B2, EXTL1, NDRG2, FBXO28, MAP3K5, PRRT2, RHOA,
RAB3GAP2, TMEM229B, SLC24A3, XIAP, P3H4, TRAIP, ITCH, TLR7, ENSG00000273167, DBP, CCDC171, HES5, ENPP1, ZMYM1, ZNF148, ENPP5, ARID5B, ENSG00000283189, HCFC2, ST8SIA2, ENSG00000213204, AGPAT5, ZNF410, TRIM3, GNAL,
ADAMTS9, SMARCA2, UBLCP1, CCNH, HERC1, MAG, CACNA2D3, CCT5, GRAMD2B, AP1G1, CASK, HAPLN4, AGL, POLK, PCM1, ENSG00000286235, LNPK, AGTPBP1, SEPHS1, SNAPIN, DOP1B, NEDD9, TTPAL, ARL2-SNX15, RAP1GDS1,
RRAGA, TIMP1, NELL2, PTPRB, ZFY, TMED5, MYO6, MED28, MOB4, FRY, STXBP5, IPO8, PSMB7, OSBPL3, KIF3A, FAM43B, PRPF40A, GMPS, SPATA6, RFC2, SLC7A14, MAGI2, ENSG00000256349, ALDH6A1, ENSG00000283761,
USP13, UTRN, ROCK1, PCDHA9, CBR4, SAAL1, CCDC85B, NICN1, ADCYAP1R1, LRTM2, SLC37A3, MTMR6, API5, GPD1L, ENSG00000203546, PDK4, DNAJC14, SIX1, SELENOF, DEPDC1, PGRMC1, ENSG00000266086, DGKI, OXCT1, DISP1,
ZNF319, HECA, EPS15L1, RUNDC3B, SPARC, STMN2, ELMOD1, MEST, ZBTB11, ACTR8, SHROOM1, FMNL3, NBEAL1, CEP97, CRLS1, GNA13, MALT1, SMARCA4, SAP130, SLC61A1, CDK5RAP1, PGK1, DPP10, CNOT6L, DICER1,
E2F7, VEZT, PKD2, KANSL2, ANKRD28, SIAH1, MED12L, ZKSCAN8, TRAF6, SORCS1, ATP7A, SCN2A, KIF16B, GATD1, VAC14, RABGEF1, HNRNPH3, RALGPS1, FLT1, ZMYND19, PYGO1, ENSG00000257390, KDM4A, NOL4, ITSN1,
VKORC1L1, AP1M2, RPS6, ZNF629, TBC1D8B, TEAD1, BEX5, METTL18, NQO2, GPATCH2L, PTK2, ZC2HC1A, ANK3, CHD2, RAB6B, TAPT1, EXOC3, PRAF2, KCNA4, VPS13C, NRDC, WDR75, NSMCE3, TUBGCP4, CACNB1,
NNAT, SELENON, MIGA1, ECD, PCDHAC1, RBM24, KIFAP3, PRKCA, AFF1, SYS1-DBNDD2, SNAP91, ERAP1, TDRD7, SPOCK2, H3C3, UNC13B, SLC31A1, KIFC1, PSMB8, CCDC28A, STK38, SLC16A1, H1-10, AFTPH, NCAM2,
B3GAT2, NCALD, RGL1, THSD7A, VPS41, CALHM1, SLITRK2, ZSCAN29, CBX3, INSIG1, CLSTN2, SEPTIN5, CLUL1, GSTK1, TRIM9, DENND4C, ATP6V1D, INPP1, CHERP, PITPNM2, TBR1, ZBTB26, UBA7, BMF, ETFA,
PLXND1, NCOA3, RCOR3, EXOC8, KCND3, YPEL4, BBS1, GNAI3, CNOT10, MAP2, DIPK1B, DYNC2I1, CSMD1, PCDHA4, CACNG3, AMIGO2, KTN1, ENSG00000268400, SGPP1, CLN8, NXT2, CAMK4, TSPYL4, HPS6, ENSG00000290318,
SDHB, TTLL5, XPOT, ATP2B2, NEDD4L, DEPDC5, CHL1, NUP35, ZBTB8B, NOMO3, DNER, PARP14, MAFB, PHF12, PCDHA7, ATXN7L3B, CADM2, YTHDF3, MAST4, KAT7, BLTP3B, KBTBD11-OT1, P3R3URF-PIK3R3, IFT80, MAPK8IP2,
ZBTB18, BEX2, DOCK3, SCP2, ESRRA, NCOR1, KLHL31, LEO1, ZFP91, KCNN2, NR2F2, PNPT1, TMEM276-ZFTRAF1, YBX1, SSX2IP, RUNX1T1, ATG7, BTBD6, VWDE, ECRG4, CLCN6, APH1B, WNK3, RNF167, ASCC3,
ZC3H18, ZNF704, TIPRL, VSTM2A, MGA, PCSK2, TRPC4AP, SSBP2, ELF4, DYNC1I1, CDK5R1, ORC3, NDFIP2, PMEPA1, SETD6, FNDC4, GRIA4, PPP4R1, A2M, SCYL2, PRR3, EDN1, SAMD4A, SOX1, DCX,
C9orf40, CTBP1, RCHY1, MICAL3, DGKE, GLDN, BAZ2B, SLFN12, GLIPR1, ADD1, MYCBPAP, PLPPR4, STX1A, PIK3R3, ATG4B, SLC22A15, RNGTT, EXOSC2, TNKS2, ZBTB16, PEX12, SLC12A8, LRRC8B, MERTK, PRPF38B,
HIVEP2, ARHGAP12, XPO1, CDIN1, DDX28, ALG6, R3HDM1, WDR4, GTPBP10, MAGED2, ARHGAP23, NUDT12, RHBDL3, NRAS, ENSG00000288894, NARF, GPR155, PER3, LNX1, NWD2, FSTL5, ARB2A, RABGGTB, CAMK1G, PNMT,
LCORL, TRPS1, SLC4A4, OSBPL8, TM9SF2, PHF20, NIPBL, WDR35, B4GALT6, PRKAR1A, LCP1, SLC30A6, SPHKAP, POLR2G, MAPK8, KCNA3, PLEKHG2, ERP29, SLC30A1, KALRN, CRIPT, SPRY1, RAB11FIP2, COL3A1, IFT81,
SEC63, CCDC51, TBL1X, EML5, MYCBP2, DNAJC13, FAABTP, RAD51D, MATR3, FLRT3, LARS1, EPB41L3, DROSHA, UGDH, SLITRK3, HSPA14, ENSG00000286001, LAMTOR3, LRRC42, FUT8, CCDC169-SOHLH2, UHRF2, DIXDC1, ANKRD27, PPP1R10,
SYN1, BAG6, ABCB10, ENSG00000284461, CEP135, ENSG00000283228, ZDHHC17, DIP2A, LYSMD3, CEMIP2, PI4K2A, NOVA1, MICU1, ATP1A1, CLCN4, SARNP, TAF13, CPEB4, SCN5A, PDZRN4, BRWD3, ADCY1, DOCK9, ENSG00000291314, PPME1,
VPS54, ENSG00000285542, PCSK1N, ASAH1, MOBP, NUDT11, FCHSD2, FOXJ3, WASHC4, DGCR8, HBP1, SLC4A10, PAPOLG, NADK2, FADS3, ELF2, SORT1, RALGAPB, SCAI, PCDHA13, FNBP1L, SCYL1, PSMC3, ENSG00000285245, SF3B3,
MID2, CD9, PCDHA11, DSTYK, ENSG00000285839, FAM241A, PCGF2, NARS1, CELA3B, PPARD, GRIA1, PRMT9, MBLAC2, NUP205, RIMKLB, FEM1A, CD2AP, NRN1, ASTN1, LYST, PNPLA6, FBLN5, RAP1B, PHACTR1, HAT1,
EPB41L2, ABCE1, CAMLG, JMY, PURB, BCAS3, RUBCN, NKAIN2, MTIF2, TOM1L2, CDCA8, HDAC9, ETS2, CPSF4, NOP9, CIP2A, RPS10-NUDT3, TTC13, PCBP1, ACKR3, RSC1A1, ACLY, ERLIN1, PWP1, NCKAP1,
ELOVL5, ATP10A, ARL1, VAPB, RNF115, BRD10, VPS11, PPM1L, PICALM, GMFB, PDE3A, RIN2, IKZF5, SEPTIN10, FAM169A, CUTA, ZNF487, CNR1, DDIT3, PNMA1, FRYL, SLC30A5, FZD4, SUSD4, ENSG00000286268,
SCG3, CDYL, NUMB, ZCRB1, OTULIN, MICU2, DDAH1, ACTN2, GRIA3, SLC20A2, SPRED1, SYNPO, ARMCX5-GPRASP2, NPHP3, NDUFS4, CD24, NEXMIF, FERMT2, RAD21, RNF150, SESTD1, RGS7BP, KCNA1, PTP4A1, MBNL1,
STRN3, BORA, NBEA, MNS1, PWWP2A, EIF3B, ENSG00000266302, PLEKHF2, ELL2, PHLPP2, STAT5B, USP9Y, SREK1, NOS1, PRICKLE2, ACVR1C, SRRM4, SLC6A17, MAPK14, ARNT, HNRNPF, TET2, ICAM2, SLC9A1, MTMR2,
PCDH20, ZNF644, ENSG00000258653, SLC9A6, PPAT, NFIA, SYNPO2L, EAPP, ENSG00000285982, KLHDC1, DCAF10, CLOCK, NREP, COL26A1, ERG, GHITM, APMAP, ABCA8, RFTN1, NUP93, PJA1, FBXO45, LRRTM2, MRPS15, ACER3,
NRIP1, CEMIP, CCDC25, DLGAP1, NFRKB, APPBP2, PRSS12, SV2B, SH3GL2, RBFOX3, ATRNL1, THOC1, ENSG00000288698, ATP2B1, TBPL1, CTNNA3, ENSG00000289720, PTCHD1, AP1AR, DCAF12, PLPP4, ZBTB44, MIDEAS, CADM3, ARAP2,
USP25, CBX5, GNAQ, TMCC1, PARM1, PEX13, KAT6B, CREB1, ANKLE2, SACM1L, GLDC, ARPC1A, PCCA, PSMD13, ENSG00000264324, SEC62, ALKBH7, GFM2, LIX1, REPS2, GEMIN4, CDC50A, USP38, HLTF, PIP4P1,
FAM161B, PTCD3, PCSK1, C1QC, GAB1, DLD, SLC7A8, ENSG00000257767, ZMYM3, PCDH19, ULK1, RAB2A, QSER1, FBXL16, VPS33A, PHF3, OSBPL1A, ITGA1, SDHA, ARLN, CHD7, KCTD12, IKBKB, PTPRD, SLC16A10,
CDK17, KLHL8, COL5A2, DKK2, APBA2, MAP3K8, NCOA1, GLRA2, LY6E, C11orf87, ENSG00000269307, CETN2, SYNRG, TASP1, AKIRIN2, LAMA1, TRIM33, PCDHA3, MARCKS, PHAF1, GTF2B, UBAC2, DNAJA2, ZCCHC7, CD53,
ELP1, ZCCHC17, SP2, WAPL, SBF2, ZFR, SPECC1L, MFN1, ENSG00000258064, GPRASP3, PLAG1, HERPUD1, TRPC1, SPART, HNRNPM, CEP120, USP14, CNTNAP4, SOX9, PDZD8, HOPX, NNT, PECAM1, SHROOM4, FCHO2,
ERH, GART, MAP1A, HMBOX1, DZIP3, ADAM23, VEGFC, SEZ6, DEF6, ME2, NTAQ1, MPDZ, METAP2, DCTN1, TBC1D22B, CSF1R, PPFIA1, MON2, PCDHA8, STK17B, KAT2A, RPL35A, ARG2, FNIP2, LARGE1,
ZFTRAF1, NTRK2, PIK3C3, G2E3, CACNG8, INAFM2, TBL1XR1, GPX7, MYO9A, AQR, ENSG00000285827, WNK1, P3H1, MEF2C, DHX9, SLCO1A2, SYNDIG1, RPS6KA6, DNAH6, FNDC3B, BACE1, ENSG00000261732, HNRNPAB, KLHL23, PRRX1,
ITGAV, EPHA5, ACOX3, SENP6, PIGP, MSH6, APAF1, AMD1, PIEZO2, DCUN1D1, NR1D2, GIT2, NDUFAF3, NAA35, TMEM134, ENSG00000289694, SERF2, GRIK3, CASKIN1, TUBGCP5, TPR, SLA, DDHD1, PRTG, MICU3,
VMP1, SLC33A1, TSLIG2, HEY2, MARCKSL1, SLC6A7, KHDC4, IDS, HEATR6, PTPRZ1, SLITRK4, GPSM2, OGFRL1, GLIPR2, LARP4B, MPHOSPH9, PLXNB2, LRRC7, ENSG00000261147, PCDHA6, HSPH1, PLS3, MFGE8, LHFPL2, RELCH,
LARS2, ADAM22, ISL1, FOXRED1, DUSP10, PPP3CB, GLCE, PLD6, GPX1, C1orf21, SLC6A11, MAP3K2, GREM1, SMIM14, SNX15, DCLK2, CBLN2, LDLRAD4, SLC9B2, FLT4, DBNDD1, UBE2K, ALDOA, ZDHHC2, KIAA1549L,
PSMA7, ACOT9, MRPL47, EPHA3, RPAP3, GALNT16, DHX30, KCTD16, PDCD6IP, GPR137C, JMJD6, NCOA2, EIF4G3, MAPK6, PRDM4, HEATR5A, WDR18, FNDC1, LIFR, RRAGC, MFSD6, CADPS2, HMGN3, TSPAN13, SCN3A,
CDH10, ABAT, WDR3, CTNND2, SYNE1, ENSG00000197991, RNF146, PCDHA10, PHF6, HECW2, SEMA5A, GGT1, ERBIN, RNF11, SLBP, SLC44A1, RAI14, XPO7, LRIG1, MKKS, SNW1, LMNB1, RND1, SPPL3

Targets supported by HITS-CLIP, Immunohistochemistry, Luciferase Reporter Assay, PAR-CLIP, Western Blot, qPCR (1):
ARID1A

Targets supported by HITS-CLIP, Luciferase Reporter Assay (1):
- FAT4 (FAT atypical cadherin 4)

Targets supported by HITS-CLIP, Luciferase Reporter Assay, PAR-CLIP, RNA-Seq (1):
MET

Targets supported by HITS-CLIP, Luciferase Reporter Assay, Western Blot, qCLASH (1):
- RASA1 (RAS p21 protein activator 1)

Targets supported by HITS-CLIP, Microarrays (28):
AFF2, ATG4C, CDK8, CTNNA2, EDIL3, FRMD8, GARS1, GJA1, GRM3, LIN7C, LRP1B, MMS19, MNAT1, NEXN, NIT2, NUP85, PCDHA2, PEAR1, PGM1, PIGK, RB1CC1, RC3H1, SGK1, SNX10, STOML1,
WDTC1, ZNF445, ZNF608

Targets supported by HITS-CLIP, Microarrays, PAR-CLIP (13):
BLTP2, MDM4, CREBRF, SRPRA, PKP4, ISCA2, SERP1, TCF25, NCBP1, PTPN23, HECTD1, PPP6R3, FAM171A1

Targets supported by HITS-CLIP, Microarrays, PAR-CLIP, RNA-Seq, qCLASH (2):
- ATL2 (atlastin GTPase 2)
- DDX21 (DExD-box helicase 21)

Targets supported by HITS-CLIP, Microarrays, RNA-Seq (1):
- PTPN13 (protein tyrosine phosphatase non-receptor type 13)

Targets supported by HITS-CLIP, Microarrays, qCLASH (4):
SUZ12, NCAPD2, RALGDS, ACAD9

Targets supported by HITS-CLIP, PAR-CLIP (539):
AARS1, ABCA2, ABHD2, ABRAXAS2, ACIN1, ACOX1, ACTN1, ACVR2A, ADK, ADNP, ADNP2, AFF4, AGAP1, AGO1, AGO3, AGRN, AKAP11, ALCAM, ANAPC5, ANGEL1, ANKRD11, ANP32E, ANTXR1, ANXA2, AP2B1,
APEX1, APP, APTX, ARF1, ARF3, ARHGAP35, ARHGEF17, ARID1B, ARID2, ARMCX2, ARNT2, ASF1B, ASH1L, ASXL2, ATOSB, ATP11A, ATP13A1, ATP5F1A, ATP5F1B, ATP6AP1, ATP9A, ATRN, ATXN2L, AUTS2, B4GALNT1,
BACH2, BAZ1B, BEX3, BHLHE41, BICC1, BICD2, BMI1, BPNT2, BRD2, BTBD3, BTBD7, C2CD3, C5orf24, C6orf89, C9orf72, CACNB2, CALM2, CALM3, CALU, CAMK1D, CANX, CAPN2, CARMIL2, CBLB, CCAR1,
CCND3, CDC23, CDC27, CDC42, CDC42SE1, CDK12, CDK13, CDK19, CDK2, CDK6, CDV3, CELF1, CELF2, CEP85L, CHD9, CHML, CKAP5, CKMT1A, CLASP1, CLSTN1, CLUH, CNNM2, CNOT6, CNOT7, CNPPD1,
COL12A1, COPS7A, CPSF6, CRAMP1, CRIM1, CRTC2, CS, CSDE1, CSNK1E, CSNK2A1, CTDSPL2, CTNNB1, CTNND1, CUL7, CYFIP1, CYRIB, DAG1, DBNDD2, DCAF1, DCAF7, DCK, DCTD, DDHD2, DDX6, DENND4B,
DHRS7, DHX8, DNAJA1, DNM1L, DOCK4, DOCK5, DPP3, DRAM2, DUSP16, DYNLL2, DYRK1A, EDEM3, EI24, EIF3L, ELAC2, EMP2, ENSG00000198211, ENSG00000241489, ENSG00000284292, ENTPD6, EP400, EPB41L1, EPRS1, ERGIC2, ESD,
EXOC1, EXT1, EXT2, FAM20B, FAR1, FASTKD5, FAT1, FBXO21, FEM1B, FLVCR1, FN1, FOXM1, FRS2, FZD3, G3BP2, GATAD2B, GBF1, GCLM, GLYR1, GNB1, GPATCH1, GPATCH8, GPBP1L1, GRB10, GRB7,
GSK3B, GSPT1, GSTM3, GTF3C1, GTF3C4, H1-0, H2AC20, HAPSTR1, HAS3, HDAC1, HEATR1, HELLS, HGSNAT, HMGB2, HMGCS1, HP1BP3, HPS5, HSP90AA1, HSP90AB1, HSP90B1, HSPA12B, HUWE1, IBTK, IDH1, IL1R1,
ILRUN, INO80, IPO7, IPO9, IQSEC2, IVNS1ABP, KBTBD6, KCNMA1, KCNQ3, KDM5B, KIAA0232, KIF13B, KIF1B, KIF20A, KIF3B, KIN, KLF3, KLF6, KLF7, KLHDC3, KMT2C, KMT2D, KTI12, LAMB2, LAMC1,
LAMC2, LCOR, LDLR, LENG8, LETMD1, LIX1L, LMBRD2, LPP, LRRC39, LUC7L3, MAP2K1, MAP3K9, MAST3, MAZ, MCM4, MCM6, MDN1, MED13L, MEF2D, MEPCE, MFN2, MIER3, MKI67, MKLN1, MLLT1,
MLLT6, MORC3, MRTFA, MRTFB, MSL1, MTMR3, MYH9, MYL6, MYO18A, MYO5A, MYOF, NAA10, NAGA, NCAPG2, NCDN, NCOA4, NCOR2, NDRG3, NFE2L1, NFIX, NGFR, NIN, NOP2, NOP56, NPTN,
NPTXR, NR2C2, NR3C1, NRBP1, NRG3, NSD2, NSD3, NUP160, OGFOD1, ONECUT2, OST4, OTUD7B, PAFAH1B1, PAIP2, PAK2, PAM, PCED1A, PCF11, PCGF5, PCNX3, PDCD11, PEDS1, PELI1, PFKFB2, PHC2,
PHIP, PHLDB2, PIAS1, PIEZO1, PIGT, PIP4K2B, PLEKHA1, PLEKHM2, PLXNB1, PMPCB, POGZ, PPARGC1B, PPM1A, PPP1R12B, PPP2CA, PPP2R1A, PPP2R1B, PPP3CA, PPP3R1, PRDM2, PRDX6, PRKAA1, PRRC2A, PRRC2C, PSD3,
PSIP1, PSMD11, PSMD2, PSMD6, PSME4, PSPC1, PTAR1, PTBP1, PTBP3, PTK7, PTPDC1, PTPN4, PTPRF, PUM1, PURA, PXDN, QARS1, QSOX1, RAB10, RAB35, RAB5C, RAD17, RAP2C, RAPGEF6, RBBP6,
RBM12B, RBM14, RBM22, RBM25, RBM27, RC3H2, REV3L, RLF, RNF10, RNF145, RNF181, RNF214, RPGRIP1L, RPTOR, RREB1, RSBN1, RSBN1L, RSL1D1, RTF1, RUSC1, RUSC2, SACS, SAMD4B, SAMD8, SAR1A,
SCAMP1, SCARB2, SCN8A, SDC3, SEC14L1, SECISBP2L, SENP3, SENP5, SEPTIN6, SESN3, SETD1A, SETD2, SETD5, SF1, SF3A1, SFN, SGTB, SH3RF1, SIK2, SIN3A, SKIC8, SLC25A37, SLC25A5, SLC35B2, SLC37A2,
SLC38A1, SLC39A10, SLC39A6, SLC3A2, SLC50A1, SLC5A3, SLC71A2, SMAD2, SMAD5, SMARCAD1, SMC1A, SMG1, SMG6, SNRNP48, SNRPD3, SNTB2, SOCS7, SOX11, SPAG5, SPAG9, SPRTN, SPTBN1, SRCAP, SRP54, SRSF1,
SRSF11, SSH2, STAU1, STEAP3, STIM2, STK4, STX17, STXBP1, SUGP2, SUN2, SURF4, SUSD6, SYBU, SYNJ1, SYPL1, TAF4, TANC1, TANC2, TAOK1, TARDBP, TBC1D14, TBC1D25, TBC1D9, TET3, TGFBR1,
THUMPD3, TIMP2, TLN1, TM2D2, TM4SF1, TM9SF3, TMBIM1, TMBIM6, TMCO6, TMED8, TMEM168, TMEM171, TMEM245, TMEM87A, TMPO, TNKS, TNPO2, TNRC6B, TNRC6C, TOR1AIP2, TP53INP1, TP53INP2, TPP1, TPX2, TRIO,
TRIP12, TRRAP, TSC2, TSPYL5, TTLL4, TTN, UBA1, UBAP2L, UBE2O, UBE4A, UBN1, UBXN4, UBXN7, UNC13A, URB1, USF3, USP37, USP42, USP46, USP5, USP54, USP9X, VAMP3, VAMP7, VAPA,
VCPIP1, VIM, VPS18, WASF1, WASF2, WDFY3, WDR26, WRAP53, YEATS2, YIPF3, YLPM1, YOD1, YTHDC1, YTHDF2, YWHAQ, ZBED3, ZBTB20, ZBTB21, ZBTB33, ZBTB34, ZBTB39, ZBTB4, ZBTB41, ZC3H13, ZC3H15,
ZC3HC1, ZEB2, ZFHX3, ZFHX4, ZFX, ZFYVE16, ZMIZ2, ZNF142, ZNF292, ZNF362, ZNF592, ZNF609, ZNF687, ZZEF1

Targets supported by HITS-CLIP, PAR-CLIP, RNA-Seq (47):
ACSL4, ADCY3, ADCY6, APBB2, BABAM1, CSF1, CUL5, ELAVL1, ENC1, FGFR1, GDE1, HELZ, HMGB1, HNRNPA0, LASP1, LATS2, MBOAT2, MRPL38, MTA2, MTRR, NCEH1, NCLN, NEMP1, NRP1, NT5E,
NUP153, OTUD1, PC, PHTF2, PPFIBP1, PREB, PRKAR2A, PRKCE, RAB14, RAB5B, RNF216, SERPINE1, SIAH2, SLC43A3, SRF, TBC1D13, TMED2, TMEM109, UBFD1, WBP11, YAP1, YWHAZ

Targets supported by HITS-CLIP, PAR-CLIP, RNA-Seq, qCLASH (33):
ABL2 ACTN4 AHCYL1 ANKRD52 ATG9A CAV1 CCAR2 CHP1 CTDSP2 EFCAB14 FMNL2 IRS1 IRS2 KRT80 LAPTM4A MAP1B MICAL2 MTCL2 NEDD4 NFAT5 OXSR1 PPP1CC PRDX3 PYURF QKI
RBMS1 RTL8C SDC1 SFT2D2 SKI SLC2A1 YWHAH ZDHHC18

Targets supported by HITS-CLIP, PAR-CLIP, qCLASH (147):
RHOB GAN ANKRD17 SIN3B MARCHF6 CDK5RAP2 HIF1A UHMK1 TMED10 AGFG1 EIF4G2 MT-ND4 DHX40 CDS2 URB2 IMMT TCP1 TMEM167A PNRC1 DDI2 PSAT1 ZNF281 SMARCC2 LRRC58 OGT
KHSRP SF3B1 ARPC5 HIPK2 PPP2R2A SMG8 JARID2 MZT1 FNIP1 NFIC PRKDC CREB3L2 MED23 IGF1R ASXL1 WASL MLEC TIMM50 WAC SMIM13 HIF1AN YWHAG RSF1 SON MPI
BLOC1S5 RBFOX2 MTHFD1L EIF4G1 MED13 ZSCAN25 ATRX LNPEP NOTCH2 RPN2 EFR3A BZW1 BHLHE40 NUP188 WDR76 MAP2K4 ADGRA3 GXYLT1 TRAM1 IGF2R ABCC3 UBR4 ECPAS SMURF2 BIRC6
COPB1 AGO2 RTN3 KPNA6 ZBED6 SRM VPS35 CLTC PIK3R4 CRKL GPI PANK3 VPS39 SEL1L SLC7A5 CDC42BPA KMT2A PIP4K2A TNPO3 URI1 SND1 MT-ND5 TNRC18 UQCRB FAM120A
USP34 SLC11A2 SLC39A9 CDC7 NSD1 RAP2B XPO6 RMND5A GPN1 ATL3 GLG1 NBAS ATAD2B DST SRGN NUFIP2 HSPA9 LRPPRC ARHGAP19 ATP2A2 SP1 VEZF1 CPD EP300 UBE3C
SMAD3 EIF4A2 WDR45B ZNF267 EIF4EBP2 COG2 DYNC1H1 KIF5B RIF1 GLOD4 PSMD8 LOC112694756 SKP2 TXNRD1 NPEPPS MACF1 METTL3 SEC24A CCNT1 FHIP2A LOC128125822 SOX4

Targets supported by HITS-CLIP, RNA-Seq (55):
- ACAA2 (acetyl-CoA acyltransferase 2)
- ARAF (A-Raf proto-oncogene, serine/threonine kinase)
- ATP11C (ATPase phospholipid transporting 11C (ATP11C blood group))
- ATP2B4 (ATPase plasma membrane Ca2+ transporting 4)
- CCN2 (cellular communication network factor 2)
- CLASP2 (cytoplasmic linker associated protein 2)
- CLDN1 (claudin 1)
- COMMD3-BMI1 (COMMD3-BMI1 readthrough)
- CRYBG1 (crystallin beta-gamma domain containing 1)
- CSRP1 (cysteine and glycine rich protein 1)
- DGCR2 (DiGeorge syndrome critical region gene 2)
- DMD (dystrophin)
- EFEMP1 (EGF-like fibulin extracellular matrix protein 1)
- EFNB2 (ephrin B2)
- EFTUD2 (elongation factor Tu GTP binding domain containing 2)
- FHL2 (four and a half LIM domains 2)
- FNDC3A (fibronectin type III domain containing 3A)
- FST (follistatin)
- GNPTAB (N-acetylglucosamine-1-phosphate transferase subunits alpha and beta)
- IGFBP7 (insulin like growth factor binding protein 7)
- IL13RA1 (interleukin 13 receptor subunit alpha 1)
- ILK (integrin linked kinase)
- KCTD20 (potassium channel tetramerization domain containing 20)
- KCTD5 (potassium channel tetramerization domain containing 5)
- KHDRBS3 (KH RNA binding domain containing, signal transduction associated 3)
- KLF4 (KLF transcription factor 4)
- LEPROTL1 (leptin receptor overlapping transcript like 1)
- LOX (lysyl oxidase)
- MBNL2 (muscleblind like splicing regulator 2)
- MMGT1 (membrane magnesium transporter 1)
- MYL12A (myosin light chain 12A)
- NAV2 (neuron navigator 2)
- NSF (N-ethylmaleimide sensitive factor, vesicle fusing ATPase)
- ORC4 (origin recognition complex subunit 4)
- PDGFC (platelet derived growth factor C)
- PIGY (phosphatidylinositol glycan anchor biosynthesis class Y)
- PINX1 (PIN2 (TERF1) interacting telomerase inhibitor 1)
- PITHD1 (PITH domain containing 1)
- PLCXD3 (phosphatidylinositol specific phospholipase C X domain containing 3)
